Gene list: abnormal tendon morphology
Species: Homo sapiens
Database: Harmonizome dataset HPO Gene-Disease Associations
Description: An abnormality of the structure or form of the tendons, also often called sinews. (Human Phenotype Ontology, HP_0100261)
Link: http://compbio.charite.de/hpoweb/showterm?id=HP:0100261
Set type: phenotype
Association: gene-phenotype associations by mapping disease genes to disease phenotypes
Measurement: association by data aggregation

Genes (365):
DPM1 CHAT DLL3 SALL1 POMT2 PHGDH CAPN3 KCNJ11 COL11A2 MUSK PMM2 GBE1 FGFR2 HGD FLVCR1 SLC9A6 PPT1 SOX10 CPT2 GBA1 COL2A1 MYBPC1 EXOSC3 ASXL1 RBM28
GSC ABCD3 LIFR SLC35A3 HSPD1 FGD1 GLE1 BANF1 CCR6 TNXB XYLT1 AIMP1 BAG3 TBX3 CLIC2 PYCR1 VPS33B GNS MMP2 GTF2IRD1 TBX4 CCN6 CHRNB1 INS UPF3B
ACTA1 TSEN54 POMT1 IKBKG TRPV3 NSD1 AP1S2 LIMK1 CHRNG HES7 ERBB3 IDUA PMS2 MSH2 SLC25A19 DHCR24 AR SMAD4 MYH8 ELN GTF2H5 ATRX CRLF1 SIL1 MAPK1
CHST14 GNA11 AP4S1 TPM3 COL3A1 FBN1 FLVCR2 TBL2 TTPA SPART COL17A1 AMER1 MBTPS2 GUSB MEGF8 COL7A1 COL6A3 GJB1 CRKL MTM1 UROS MT-TS2 RNU4ATAC TNNT3 TBX2
PIGA NSUN2 RAB23 DAG1 PHYH RUNX2 ANKH KIF5C B3GALT6 PLOD2 ARX SMAD3 UBA1 MT-ND5 EFNB1 TGFBR2 GNPAT AP4E1 TMEM70 MYOT GJA1 PLEKHG5 MT-ND4 MT-TW SLC26A2
PTDSS1 ALX3 GMPPB ALG13 OCRL ERCC4 RAB18 CANT1 CAV1 SDHA SLC2A10 SLC12A6 FBN2 POMK POLD1 ERCC3 CHRNE KRT1 CAVIN1 POR GDAP1 TBX15 CLCF1 NOG PTH1R
FKRP VIPAS39 DYM ABHD12 SRD5A3 PSAT1 C19orf12 LMBR1 EMG1 VRK1 CCN2 ITGA6 VTI1A HOXD13 PEX5 CDC6 ERCC5 TRPS1 ERCC1 DPM2 TFAP2A ALG1 ORC6 TCTN3 MT-TS1
CHRND TNNI2 MLH1 HRAS ERCC2 KAT6B ABCC8 IDS SCARF2 IGHMBP2 ELOVL4 LFNG PLP1 ANTXR2 CHST3 NDE1 SDHAF1 DES FKBP10 GAD1 DST DNM2 SMOC1 IBA57 CREBBP
L1CAM CYP27A1 GCK STAC3 LPIN2 ECEL1 FIG4 ZC4H2 CTDP1 BCR VPS53 PIEZO2 RAPSN ITCH BCOR MT-ND6 GLUL CASR ROR2 MYH3 TUBB3 ECE1 GPC4 PQBP1 ERCC6
GLI3 SPEG SHH MT-TQ SETBP1 SCN4A FHL1 MT-ND1 NEB HBA2 DRD5 TPM2 FUCA1 PLEC SKI SELENON TNPO3 ZMPSTE24 GDF5 KDM5C ACADS CCBE1 PIGL MT-TF PHF6
WNT5A NT5C2 NSDHL COL11A1 TNNT1 ORC1 PCNA TGFBR1 ALG3 ZNF335 ZDHHC9 BICD2 CRYAB RFC2 PIK3R2 EZH2 CHRNA1 SATB2 FKTN LARGE1 HSPG2 FAT4 SLC16A2 HBA1 B4GALT7
COL6A1 LAMB3 ESCO2 PSMB8 FGFR3 SGCA LAMA3 PRG4 TGM1 ITGB4 MESP2 GATA3 KIAA0319L NIPBL KLHL41 PLOD3 LEMD3 MED12 GPC3 TP63 ARID1B CHMP1A DDR2 ORC4 CLIP2
KCNAB2 DHODH LMNA PEX7 CNTN1 PRDM16 MEGF10 EMD LAMA2 ALS2 PAX3 MT-CO3 BIN1 RYR1 RAB3GAP2 IRF5 MSH6 SLC39A13 FAM20C ZNF592 MAGEL2 TTR ATR MT-TL1 NAA10
LIAS LAMC2 COL6A2 MT-CO2 BMP4 CDT1 ZBTB20 BAZ1B TRPV4 LDLRAP1 NOD2 BPNT2 MAFB GABRD SGCG TBC1D20 SLC29A3 PITX1 ADAMTSL2 MT-CO1 PIP5K1C FERMT1 ACTG2 B3GAT3 SH3PXD2B
DMD SEPSECS PORCN COL12A1 MT-TH HLA-DRB1 NLRP3 DPAGT1 DOK7 CDH3 SRCAP GJB2 GTF2I WNT7A FLNA
